Gene list: activin receptor signaling pathway
Species: Homo sapiens
Database: Harmonizome dataset GO Biological Process Annotations 2023
Description: A series of molecular signals initiated by the binding of an extracellular ligand to an activin receptor on the surface of a target cell, and ending with regulation of a downstream cellular process, e.g. transcription. (Gene Ontology, GO_0032924)
Link: http://amigo.geneontology.org/amigo/term/GO_0032924
Set type: biological process
Association: gene-biological process associations from curated gene annotations
Measurement: association by literature curation

Genes (17):
- ACVR1 (activin A receptor type 1)
- ACVR1B (activin A receptor type 1B)
- ACVR1C (activin A receptor type 1C)
- ACVR2A (activin A receptor type 2A)
- ACVR2B (activin A receptor type 2B)
- BMP10 (bone morphogenetic protein 10)
- CFC1 (cryptic, EGF-CFC family member 1)
- GDF2 (growth differentiation factor 2)
- GDF6 (growth differentiation factor 6)
- GDF7 (growth differentiation factor 7)
- HJV (hemojuvelin BMP co-receptor)
- INHBA (inhibin subunit beta A)
- INHBB (inhibin subunit beta B)
- SMAD2 (SMAD family member 2)
- SMAD3 (SMAD family member 3)
- SMAD4 (SMAD family member 4)
- TGFBR1 (transforming growth factor beta receptor 1)
